anion transmembrane transporter activity (GO:0008509)
Caenorhabditis elegans, WormEnrichr library GO Molecular Function 2018

Set type: genes annotated to a Gene Ontology molecular function

Genes (12):
abts-1 abts-2 abts-3 abts-4 sulp-1 sulp-2 sulp-3 sulp-4 sulp-5 sulp-6 sulp-7 sulp-8
